# hsa-miR-24-3p (part 1 of 3)

Organism: Homo sapiens
Source: DIANA-TarBase v9

Targets supported by CLASH, HITS-CLIP (1):
RANBP1

Targets supported by CLASH, HITS-CLIP, PAR-CLIP (2):
SNX12, DUSP7

Targets supported by CLASH, qCLASH (1):
NCLN

Targets supported by Chimeric fragments (9):
- BCAT1 (branched chain amino acid transaminase 1)
- CDKN1B (cyclin dependent kinase inhibitor 1B)
- GOLGA7 (golgin A7)
- JMJD1C (jumonji domain containing 1C)
- NCK2 (NCK adaptor protein 2)
- SF3B4 (splicing factor 3b subunit 4)
- TMEM258 (transmembrane protein 258)
- USP18 (ubiquitin specific peptidase 18)
- ZNF703 (zinc finger protein 703)

Targets supported by Chimeric fragments, HITS-CLIP (2):
- GOT1 (glutamic-oxaloacetic transaminase 1)
- KDM5A (lysine demethylase 5A)

Targets supported by Chimeric fragments, HITS-CLIP, Microarrays, PAR-CLIP (2):
- SLC7A1 (solute carrier family 7 member 1)
- AVL9 (AVL9 cell migration associated)

Targets supported by Chimeric fragments, HITS-CLIP, Microarrays, PAR-CLIP, qCLASH (1):
INSIG1

Targets supported by Chimeric fragments, HITS-CLIP, PAR-CLIP (4):
APH1A, NCOA5, USF3, YWHAB

Targets supported by Chimeric fragments, PAR-CLIP (2):
TCF7L2 EIF4G2

Targets supported by Chimeric fragments, PAR-CLIP, qCLASH (1):
- U2AF1 (U2 small nuclear RNA auxiliary factor 1)

Targets supported by ELISA, HITS-CLIP (1):
KDR

Targets supported by ELISA, HITS-CLIP, Luciferase Reporter Assay (1):
FLT1

Targets supported by HITS-CLIP (2638):
AARS2, AARSD1, ABCA3, ABCA5, ABCB1, ABCB7, ABCB8, ABCC5, ABCD3, ABCG1, ABCG4, ABHD14A, ABHD14A-ACY1, ABHD17B, ABHD8, ABI2, ABLIM2, ABTB2, AC132217.2, ACAA2, ACAD10, ACAP1, ACAP2, ACAT2, ACE,
ACKR1, ACOT7, ACSBG1, ACSL4, ACSL6, ACTL6B, ACTR3, ACVR2A, ADAM17, ADAM22, ADAMTS1, ADAMTS10, ADAMTS5, ADAMTS7, ADAMTS8, ADAMTS9, ADAMTSL3, ADAP1, ADARB2, ADCK5, ADCY2, ADCY6, ADCY8, ADCY9, ADCYAP1R1,
ADD2, ADGRB1, ADGRF1, ADGRG1, ADGRL3, ADM, ADORA1, ADORA2B, ADRB1, AFF1, AFF2, AFF3, AFG2A, AGFG2, AGPAT2, AGPAT4, AGPS, AGTPBP1, AHCY, AHDC1, AIFM1, AIFM3, AJAP1, AJUBA, AKAP6,
AKIRIN1, AKR1A1, ALCAM, ALDH1A3, ALDH1L2, ALDOC, ALG10B, ALG9, ALK, ALMS1, ALPL, ALS2, AMBRA1, AMFR, AMIGO2, AMMECR1L, AMOT, AMPD2, ANAPC4, ANGEL1, ANGPT2, ANK2, ANK3, ANKHD1, ANKHD1-EIF4EBP3,
ANKIB1, ANKRA2, ANKRD22, ANKRD34A, ANKRD39, ANKRD40, ANKRD6, ANKRD9, ANO8, ANOS1, ANTXR1, ANXA6, ANXA7, AP1B1, AP2A2, AP3M1, AP5M1, APBA2, APBB1, APBB3, APC2, API5, APOO, APP, APPBP2,
APPL1, ARAP3, ARB2A, ARF4, ARF6, ARFGAP2, ARFGEF1, ARFGEF3, ARHGAP1, ARHGAP11B, ARHGAP12, ARHGAP18, ARHGAP21, ARHGAP32, ARHGAP33, ARHGAP44, ARHGEF10, ARHGEF28, ARHGEF3, ARID4A, ARK2C, ARL4A, ARL6IP5, ARL8B, ARMC12,
ARMC8, ARMCX3, ARPC2, ARPC4, ARPIN-AP3S2, ARRDC1, ARSD, ASAP2, ASAP3, ASB3, ASCC3, ASH2L, ASNS, ASRGL1, ASTN1, ASXL3, ATCAY, ATF4, ATL3, ATOSB, ATOX1, ATP1A2, ATP1B3, ATP2B1, ATP5F1A,
ATP6V0A1, ATP6V1B2, ATP8A1, ATP8A2, ATP8B4, ATP9A, ATPAF1, ATR, ATRN, ATRNL1, ATXN1, ATXN7, ATXN7L1, AUP1, AUTS2, AVPR1A, B3GALNT1, B3GALT9, B4GALT2, B4GALT6, BABAM1, BACE1, BACH2, BAD, BAG6,
BANP, BAP1, BAZ1B, BAZ2A, BAZ2B, BBS1, BBS2, BCAR1, BCKDHA, BCKDK, BCLAF1, BCO2, BCR, BDH1, BDKRB2, BEND7, BEST1, BEX3, BFAR, BGN, BHLHE22, BICD1, BLOC1S2, BLOC1S5-TXNDC5, BLTP3B,
BLVRA, BLVRB, BMP4, BMP8A, BMPR2, BMS1, BOD1L1, BOLA1, BORA, BORCS8-MEF2B, BPNT2, BRAF, BRCC3, BRD1, BRD10, BRD3, BRWD3, BSG, BSN, BTBD9, BTF3, BTG2, BTN3A3, BTRC, BYSL,
C10orf71, C11orf68, C11orf87, C14orf132, C16orf46, C18orf32, C1GALT1C1, C1GALT1C1L, C1orf122, C1orf21, C1orf216, C1orf56, C1QA, C21orf91, C22orf39, C3, C4B, C5orf15, C5orf24, C8orf76, CA11, CACNA1A, CACNA1C, CACNA1D, CACNA2D2,
CACNB1, CACNG4, CACNG7, CACUL1, CADM3, CALHM1, CALY, CAMK1G, CAMK2N1, CAMK2N2, CAMKK2, CAMKV, CAMLG, CAMTA1, CANT1, CAP2, CAPN1, CAPN5, CAPZA1, CARF, CARNMT1, CARS1, CASKIN1, CASQ2, CASTOR2,
CBFA2T3, CBLN4, CBX1, CCDC137, CCDC141, CCDC148, CCDC28A, CCDC30, CCDC7, CCDC71, CCDC88A, CCKBR, CCN3, CCND1, CCND2, CCNDBP1, CCNG1, CCNT2, CCNY, CCNYL1, CCPG1, CCSAP, CCSER1, CCSER2, CD200,
CD24, CD2AP, CD47, CD82, CDC14A, CDC23, CDC27, CDC42BPA, CDC42BPG, CDC50B, CDC73, CDCA8, CDH2, CDIN1, CDIP1, CDIPT, CDK14, CDK17, CDK18, CDK19, CDK20, CDK3, CDK5R2, CDK5RAP1, CDK5RAP2,
CDKL2, CDKL5, CDT1, CEBPA, CECR2, CEL, CELF3, CENPB, CENPI, CENPO, CEP120, CEP295, CEP350, CEP43, CEP63, CEP97, CEPT1, CFAP221, CFAP263, CFAP90, CGAS, CHCHD10, CHD9, CHDH, CHI3L1,
CHKA, CHL1, CHMP5, CHMP7, CHORDC1, CHST1, CHST10, CHST11, CHST2, CHST6, CHUK, CHURC1-FNTB, CIAO2A, CIAO2B, CILP, CIMAP1C, CINP, CISH, CIT, CKAP2, CLASP2, CLCN2, CLCN4, CLCN5, CLCN7,
CLDND1, CLEC16A, CLEC18A, CLINT1, CLIP4, CLK2, CLMN, CLMP, CLPTM1, CLSTN2, CLVS2, CMIP, CMTR1, CMYA5, CNNM1, CNNM3, CNNM4, CNOT11, CNTFR, CNTN5, CNTNAP1, CNTNAP2, CNTNAP4, CNTNAP5, COG2,
COG3, COL1A1, COL1A2, COL3A1, COL4A4, COL5A1, COLEC12, COMMD10, COMMD3-BMI1, COMMD7, COPG1, COPG2, COQ5, COQ9, CORO1C, CORO2B, COX16, COX19, CP, CPD, CPE, CPEB1, CPLANE1, CPNE7, CPSF2,
CPSF6, CPT1C, CPT2, CRACD, CRACDL, CRB2, CRBN, CRTAP, CRTC1, CRY2, CRYAB, CRYBG1, CRYBG3, CSF1, CSGALNACT2, CSMD1, CSMD2, CSMD3, CSNK1G2, CSNK2A1, CSNK2A3, CSPG4, CSRNP3, CST3, CSTA,
CTDNEP1, CTIF, CTNNB1, CTNND2, CTR9, CTRB1, CTSF, CTTNBP2, CTXND1, CUL1, CUL7, CUX2, CWC15, CWC25, CXCL12, CXXC1, CYB561, CYB561D1, CYB5D1, CYB5R1, CYB5R4, CYCS, CYFIP2, CYP46A1, CYP51A1,
CYP7B1, CYSLTR1, DAAM1, DAAM2, DACT1, DAGLA, DAGLB, DALRD3, DAP3, DBNL, DBT, DCAF1, DCAF11, DCAF13, DCAF16, DCAF8L1, DCAKD, DCHS1, DCN, DCPH1, DCTN2, DCUN1D2, DCUN1D4, DCUN1D5, DDHD1,
DDIT3, DDX50, DDX59, DDX6, DDX60L, DEDD, DELE1, DENND10, DENND1A, DENND2A, DENND2B, DENND2C, DENND2D, DENND4C, DENND6A, DEPTOR, DES, DGKB, DGLUCY, DHCR7, DHRS1, DHRS13, DHRS2, DHTKD1, DHX30,
DHX9, DIP2A, DISP1, DISP2, DLAT, DLG2, DLG3, DLG4, DLGAP1, DLGAP2, DLGAP3, DLGAP4, DLGAP5, DLK2, DLX6, DMPK, DMRTA2, DMTF1, DMWD, DMXL1, DMXL2, DNAAF2, DNAH6, DNAH9, DNAJA3,
DNAJB1, DNAJC6, DNAJC8, DNASE1L1, DNM1, DNM1L, DNMT3A, DOCK4, DOCK9, DOK6, DOLK, DOP1A, DOP1B, DPAGT1, DPF2, DPH1, DPP10, DPP6, DPYD, DPYSL2, DR1, DRAM2, DRC5, DROSHA, DSEL,
DSG2, DTD2, DTNA, DTNB, DTWD1, DUSP26, DUSP3, DUSP8, DVL2, DYNC2H1, DYNC2I1, DYRK1B, E2F6, E2F8, EBI3, ECPAS, EDARADD, EDNRB, EDRF1, EEA1, EEF1AKMT1, EEIG2, EFNA3, EFNB2, EFNB3,
EFR3A, EFR3B, EFS, EFTUD2, EHD2, EHMT1, EID2B, EIF1AY, EIF2AK1, EIF2B3, EIF3C, EIF3F, EIF4A1, EIF4E2, EIF6, ELAC2, ELAPOR1, ELAVL2, ELAVL3, ELAVL4, ELFN1, ELK3, ELMO1, ELOVL1, ELP2,
EMB, EMC10, EMC3, EML3, EMP1, ENDOD1, ENHO, ENPP2, ENPP5, ENPP6, ENSG00000203546, ENSG00000214265, ENSG00000241489, ENSG00000251357, ENSG00000251537, ENSG00000254692, ENSG00000255330, ENSG00000256349, ENSG00000256500, ENSG00000257921, ENSG00000258529, ENSG00000258653, ENSG00000258790, ENSG00000258830, ENSG00000259522,
ENSG00000259529, ENSG00000260729, ENSG00000260836, ENSG00000261915, ENSG00000262526, ENSG00000264187, ENSG00000264324, ENSG00000264668, ENSG00000266997, ENSG00000267228, ENSG00000267699, ENSG00000268193, ENSG00000269307, ENSG00000269711, ENSG00000271741, ENSG00000272916, ENSG00000273398, ENSG00000276418, ENSG00000280893, ENSG00000281938, ENSG00000282034, ENSG00000282278, ENSG00000283761, ENSG00000284626, ENSG00000284820,
ENSG00000284946, ENSG00000284989, ENSG00000285130, ENSG00000285505, ENSG00000285542, ENSG00000285629, ENSG00000285708, ENSG00000285779, ENSG00000285827, ENSG00000285839, ENSG00000285854, ENSG00000285901, ENSG00000285982, ENSG00000286905, ENSG00000287694, ENSG00000288000, ENSG00000288520, ENSG00000288564, ENSG00000288591, ENSG00000288640, ENSG00000288683, ENSG00000288710, ENSG00000288711, ENSG00000288894, ENSG00000289653,
ENSG00000289685, ENSG00000290230, ENSG00000291312, ENTREP2, EPB41L1, EPB41L2, EPHA4, EPHA5, EPHA6, EPHA7, EPHB1, EPHB6, EPN1, EPS15, ERAL1, ERBB4, ERC2, ERCC6L2, ERCC8, ERF, ERLIN2, ERP27, ESCO2, ESD, ESRP1,
ESS2, ESYT3, ETFDH, ETNK2, ETS1, ETV3, ETV5, ETV6, EVI5, EXOC2, EXOC3, EXOC4, EXOC6, EXOSC10, EXOSC2, EXT1, EXTL3, F5, FAABTP, FAAP100, FADS1, FADS2, FADS3, FAIM2, FAM117B,
FAM120C, FAM124A, FAM133A, FAM13B, FAM149B1, FAM168A, FAM171B, FAM199X, FAM217B, FAM219A, FAM234A, FAM241B, FAM32A, FAM43B, FAM76A, FAM78B, FAM8A1, FAM91A1, FANCL, FARP1, FASTKD4, FBH1, FBN1, FBXL15, FBXL17,
FBXL4, FBXL5, FBXO16, FBXO28, FBXO38, FBXO42, FBXO8, FBXW11, FBXW4, FBXW7, FBXW8, FCGBP, FCGR2A, FCHO1, FCRLB, FDFT1, FECH, FER, FGF1, FGF13, FGF14, FGFR1, FGFR1OP2, FGL2, FHIP2B,
FIG4, FIP1L1, FKBP15, FKBP1A, FKBP2, FKBP5, FLI1, FLOT2, FLRT1, FLYWCH1, FMN1, FMNL3, FNBP1L, FNDC3A, FOCAD, FOLR1, FOS, FOXC1, FOXJ3, FOXO3B, FOXP1, FOXRED2, FREM2, FRMD4A, FRMPD3,
FRYL, FSAF1, FSBP, FSD1, FSD1L, FUS, FXR2, G2E3, G6PD, GAB2, GABARAPL2, GABBR1, GABRA1, GABRA3, GABRB2, GABRB3, GAD1, GALC, GALNT1, GALNT10, GALNT16, GALNT17, GALNT18, GALNT3, GALNT6,
GAP43, GAREM1, GAS1, GAS2L1, GASK1B, GATA2, GATC, GCA, GCLM, GDE1, GDF5, GDF6, GDPGP1, GEMIN4, GEMIN5, GEMIN8, GFAP, GFER, GFOD1, GGA3, GGCX, GGPS1, GHITM, GID8, GIMAP2,
GIMAP4, GJA1, GJA3, GLB1L3, GLG1, GLI2, GLI3, GLIPR1, GLRA3, GLS, GLUD1, GLYCTK, GMEB1, GNL3, GOLIM4, GOLM1, GOLPH3, GON4L, GORASP2, GPAT4, GPCPD1, GPHRA, GPHRB, GPM6A, GPN2,
GPR107, GPR137B, GPR137C, GPR155, GPR3, GPR37L1, GPR63, GPRASP1, GPRASP2, GPRC5B, GPRIN1, GPS1, GPSM2, GRAMD1B, GRB10, GREB1, GREM1, GRIA1, GRIA2, GRIA3, GRIN1, GRIN2A, GRIN2B, GRM1, GRM3,
GRPEL1, GSN, GSPT1, GSTM4, GTF2H1, GTF3A, GTSE1, H1-3, H2AC15, H2BC21, H2BC6, H3-5, H4C16, H4C4, HABP4, HACD2, HACE1, HARS1, HASPIN, HAX1, HBP1, HCN3, HDAC1, HDAC4, HDHD2,
HEATR5A, HEATR6, HECTD2, HECTD3, HECTD4, HECW1, HECW2, HEG1, HERC3, HERC4, HERC6, HERPUD2, HES1, HES4, HEXA, HEY1, HEY2, HHATL, HHIP, HHIPL1, HIF3A, HIGD2A, HIPK3, HIRA, HK1,
HLA-DOA, HLA-E, HLCS, HLF, HMCN1, HMGB3, HMGXB4, HNRNPAB, HNRNPH3, HNRNPUL1, HOMEZ, HOXA11, HOXB8, HOXC11, HPCA, HRH3, HS6ST3, HSD11B2, HSD17B12, HSDL1, HSPA12A, HSPA13, HSPA14, HSPBAP1, HSPE1-MOB4,
HTRA1, HYAL2, HYCC2, HYPK, IARS1, IARS2, IBA57, ID2, ID4, IDH1, IDS, IDUA, IER5, IFFO2, IFITM10, IFITM2, IFT172, IFT20, IFT25, IFT70A, IGF1R, IGFBP5, IGSF8, IKBKE, ILDR2,
ILF2, IMPDH1, IMPG2, INAFM2, INF2, INPP4A, INPP5B, INPP5J, INTS10, INTS14, INTS15, INTS3, INTS6L, IPO5, IPO7, IPPK, IQGAP3, IQSEC1, IQSEC2, IRF2BP1, IRF9, ISCA2, ITGA1, ITGA10, ITGA6,
ITGAM, ITGAV, ITGB5, ITM2A, ITM2B, ITM2C, ITPKB, ITPR1, ITPR2, ITSN1, JADE1, JAK2, JARID2, JAZF1, JMJD6, JOSD1, JPH4, KALRN, KANK1, KANK2, KANSL3, KAT2A, KAT7, KAT8, KBTBD11,
KBTBD11-OT1, KBTBD8, KCNA6, KCNC1, KCNC3, KCND3, KCNH4, KCNIP4, KCNJ11, KCNJ6, KCNK1, KCNMA1, KCNQ3, KCNQ5, KCNS1, KCNS2, KCTD11, KCTD3, KDM2B, KDM3A, KDM4A, KDM4C, KDM5D, KEAP1, KHDC4,
KIAA0232, KIAA1549L, KIAA1958, KIAA2013, KIF1A, KIF20A, KIF21A, KIF3C, KIF5A, KIF5C, KIRREL1, KIRREL3, KITLG, KLF10, KLF12, KLF15, KLF4, KLF7, KLF9, KLHDC10, KLHDC2, KLHL18, KLHL22, KLHL24, KLHL32,
KLHL36, KLHL5, KMT2A, KMT5A, KMT5B, KNDC1, KNTC1, KPNA3, KRT7, KRTAP16-1, KRTCAP3, KSR2, KXD1, KY, KYAT1, L1CAM, L3MBTL3, LAMA2, LAMC2, LAMTOR4, LANCL1, LAPTM5, LARP4, LARS1, LAS1L,
LATS1, LCORL, LCP1, LDLRAD3, LEAP2, LEPROT, LETMD1, LGALS3BP, LGALSL, LGR4, LHFPL2, LIG3, LIMCH1, LIMD2, LIMK2, LIN7A, LIN7C, LIN9, LINGO2, LIPE, LITAF, LIX1L, LMAN1, LMBRD1, LMCD1,
LMO7, LMTK1, LMTK3, LNPK, LOC128071547, LONRF2, LOX, LPAR1, LPAR3, LPCAT3, LPP, LRBA, LRFN5, LRIG1, LRIG2, LRP1, LRP2, LRRC47, LRRC55, LRRC7, LRRCC1, LRRN1, LRRTM2, LRRTM3, LRRTM4,
LSAMP, LSG1, LSS, LTB4R2, LTBP3, LUM, LURAP1L, LY6H, LY75, LY75-CD302, LYPD3, LYPD6, LYRM4, LYRM9, LYST, M6PR, MAF, MAGED2, MAGED4, MAGEE1, MAGEF1, MAGI2, MAIP1, MAK, MAML1,
MAML2, MAML3, MAN1A2, MAN2A1, MAN2C1, MAOA, MAP1A, MAP1LC3A, MAP1S, MAP3K1, MAP3K14, MAP4K4, MAP6, MAPK11, MAPK13, MAPK8IP2, MARCKS, MARK3, MAST4, MAT2B, MATCAP1, MBD2, MBD5, MBTPS1, MCF2L,
MCF2L2, MCM3AP, MCM5, MCM6, MCOLN1, MCPH1, ME3, MECOM, MED1, MED12, MED23, MED28, MED8, MEF2A, MEGF9, MEIS1, MEIS2, MELK, MERTK, METAP1, METRN, MEX3A, MEX3B, MFGE8, MFSD12,
MFSD6, MGAT5, MGAT5B, MIA-RAB4B, MIA3, MID1, MID1IP1, MIF, MIGA1, MIMS2, MINDY1, MISO1, MKX, MLDHR, MLLT3, MLPH, MMACHC, MME, MMP17, MN1, MOB3A, MOB4, MOCOS, MOG, MOGS,
MON2, MOXD1, MPDZ, MPHOSPH10, MPV17L2, MRI1, MRO, MRPL14, MRPL16, MRPL21, MRPL28, MRPL34, MRPL50, MRPS23, MRPS28, MRPS31, MRPS5, MRS2, MRTFB, MSH2, MSH4, MSI2, MSRB1, MSX2, MTARC1,
MTBP, MTCH1, MTCL3, MTHFS, MTM1, MTMR1, MTMR12, MTMR9, MTO1, MTOR, MTREX, MTSS1, MTURN, MUC6, MYCBP2, MYL4, MYL6, MYL6B, MYO10, MYO16, MYO1B, MYO1C, MYO1E, MYO5A, MYO9A,
MYOM2, MYORG, MYOZ2, MYRF, MYT1L, N4BP2L1, NAA80, NABP2, NADK2, NADSYN1, NALCN, NANOS1, NAP1L3, NAPA, NAPRT, NAV2, NBAS, NBEA, NBPF9, NBR1, NCALD, NCAM1, NCAM2, NCAPD2, NCDN,
NCKIPSD, NCOA2, NCOA7, NDFIP1, NDN, NDRG3, NDRG4, NDST2, NDUFA3, NDUFAF1, NDUFAF3, NDUFB10, NDUFB2, NDUFB5, NDUFB6, NDUFC2, NECAB3, NEDD1, NEFH, NEFL, NEFM, NEK8, NELFCD, NELL1, NELL2,
NEMF, NEMP1, NES, NEURL4, NEXN, NFASC, NFIA, NFKBIE, NFX1, NFXL1, NHERF1, NHLH2, NHSL2, NICOL1, NID1, NIPA2, NIPAL3, NIPSNAP1, NKAIN2, NLRC4, NLRC5, NLRP3, NME5, NOL4, NOMO2,
NOP53, NOP58, NOP9, NOS1, NOVA1, NPAS2, NPAT, NPTN, NPTX1, NPTX2, NPTXR, NR1H3, NR2C1, NR2E1, NR3C1, NR3C2, NRCAM, NRDC, NRG3, NRP1, NRP2, NRXN1, NRXN2, NRXN3, NSG1,
NSMCE1, NT5C2, NT5DC2, NTAN1, NTRK3, NTSR2, NUCB2, NUMB, NUP133, NUP153, NUP155, NUP98, NXPH2, NXT1, OBSCN, OCA2, OGA, OGFOD1, OLFM2, OLFM3, OLFML2B, OPA1, OPALIN, OPRD1, OPRL1,
OPTN, ORAI2, OS9, OSBPL10, OSBPL5, OSBPL6, OSBPL8, OSCP1, OTULIN, OVCA2, OXCT1, OXR1, P2RX5-TAX1BP3, P2RY11, P2RY12, P3R3URF-PIK3R3, P4HA1, P4HA2, PAAF1, PABPC4, PACSIN1, PADI2, PAFAH1B1, PAGR1, PAK3,
PAK5, PALB2, PAM, PANX1, PAPOLG, PAPSS1, PAPSS2, PAQR4, PAQR7, PARP4, PASK, PAX2, PBRM1, PBX1, PC, PCBP1, PCCA, PCDH17, PCDH9, PCDHB16, PCDHGA1, PCDHGA10, PCDHGA11, PCDHGA12, PCDHGA2,
PCDHGA3, PCDHGA4, PCDHGA5, PCDHGA6, PCDHGA7, PCDHGA8, PCDHGA9, PCDHGB1, PCDHGB2, PCDHGB3, PCDHGB4, PCDHGB5, PCDHGB6, PCDHGB7, PCDHGC3, PCDHGC4, PCDHGC5, PCED1A, PCF11, PCGF5, PCLO, PCNT, PCNX1, PCNX2, PCNX3,
PCNX4, PCSK2, PCSK7, PDCD6IP, PDE10A, PDE1A, PDE2A, PDE7B, PDE8A, PDE8B, PDGFB, PDGFRA, PDGFRB, PDHA1, PDZD11, PDZD2, PDZD4, PDZRN3, PEAK1, PEBP1, PELI3, PEPD, PER3, PEX11B, PEX26,
PEX5L, PEX6, PFDN6, PFKL, PFKP, PGAM2, PGAM4, PGAP4, PGM5, PGPEP1, PHACTR3, PHB1, PHC3, PHF1, PHF2, PHF23, PHF3, PHF6, PHF8, PHIP, PHKA1, PHKA2, PHLDB1, PHLPP1, PHYHIP,
PHYHIPL, PI4KB, PIAS1, PIAS2, PIAS3, PIEZO2, PIGA, PIGG, PIGK, PIGO, PIGS, PIGT, PIGV, PIK3CA, PIK3R1, PIK3R3, PIK3R4, PIKFYVE, PIN1, PIP5K1B, PIP5K1C, PITPNM2, PIWIL4, PKD2, PKDCC,
PKIA, PKN2, PKP2, PLAAT3, PLAGL1, PLBD2, PLCG1, PLCG2, PLCXD3, PLD6, PLEKHA3, PLEKHA5, PLEKHA6, PLEKHB1, PLEKHG1, PLEKHH3, PLEKHM2, PLEKHM3, PLEKHO2, PLK2, PLN, PLPPR4, PLPPR5, PLXNA2, PLXNA3,
PLXNA4, PLXNB1, PLXNC1, PMPCB, PMS2, PNISR, PNMA2, PNMA8A, PNPLA3, PODXL2, POFUT1, POFUT2, POGK, POLA1, POLE, POLE2, POLE3, POLH, POLL, POLR2G, POLR3C, POLR3E, POLR3H, POMK, POMP,
POU3F2, PPA2, PPAN, PPAN-P2RY11, PPARG, PPARGC1B, PPFIA2, PPFIBP1, PPIG, PPIL4, PPIP5K1, PPM1D, PPM1E, PPM1H, PPM1K, PPP1CB, PPP1R16B, PPP1R21, PPP1R35, PPP1R9A, PPP2R3A, PPP2R5E, PPP3R1, PPP5C, PPP6C,
PPP6R2, PPP6R3, PRC1, PRDM8, PRDX3, PRELID1, PRELP, PRICKLE1, PRKAA1, PRKAB2, PRKAG1, PRKAG2, PRKAR1B, PRKAR2B, PRKCA, PRKCB, PRKCSH, PRMT2, PRMT3, PROM2, PROSER3, PROX1, PRP4K, PRPF6, PRPH2,
PRPSAP2, PRR14L, PRR36, PRR5L, PRRT2, PRSS1, PRSS12, PRSS2, PRTG, PRUNE2, PSD2, PSD3, PSMB8, PSMC2, PSMC4, PSMD11, PTEN, PTGES3L-AARSD1, PTGS2, PTH1R, PTK2B, PTP4A1, PTP4A2, PTPMT1, PTPN13,
PTPN14, PTPN23, PTPN5, PTPRD, PTPRJ, PTPRM, PTPRO, PTPRT, PTPRZ1, PUM1, PWWP2A, PXK, PYROXD1, QSOX2, QTMAN, R3HCC1L, R3HDM1, R3HDM2, RAB11FIP4, RAB14, RAB34, RAB36, RAB39B, RAB3C, RAB3D,
RAB4B-EGLN2, RAB5B, RAB6A, RAB7A, RAB8B, RABAC1, RABGAP1, RABGAP1L, RABGGTA, RABGGTB, RAD1, RAD17, RAD51C, RAD54L, RAI14, RALGAPA2, RALYL, RAMACL, RAP1A, RAP1B, RAP1GDS1, RAPGEF1, RAPGEF5, RASA3, RASAL2,
RASGRF2, RASSF10, RASSF2, RBKS, RBM12B, RBM14, RBM15B, RBM18, RBM25, RBM27-POU4F3, RBM39, RBM47, RBM4B, RBM8A, RBMS2, RBSN, RCAN1, REEP1, REEP3, RELN, REPS1, REPS2, RER1, RESF1, RETREG3,
REXO1, RFTN2, RFWD3, RFX4, RGMB, RGPD3, RGS3, RGS6, RHBDD3, RHBDL1, RHCE, RHOB, RHOJ, RHOV, RICTOR, RIF1, RING1, RIT1, RMI1, RMP64, RNASE1, RNASEH1, RNASEL, RNF139, RNF150,
RNF169, RNF185, RNF19A, RNF2, RNF217, RNF24, RNF25, RNF41, RNF5, RNGTT, RO60, ROBO1, ROBO2, ROGDI, ROR1, RORA, RORB, ROS1, RPA1, RPH3A, RPL17-C18orf32, RPL36A, RPL36A-HNRNPH2, RPL36AL, RPS20,
RPUSD3, RRAGC, RRAGD, RSBN1L, RSC1A1, RSPRY1, RTBDN, RTF2, RTN1, RTN2, RTRAF, RUBCNL, RUFY2, RUNX1T1, RUNX2, RUVBL2, RWDD2B, RXRA, RXRG, RYR2, S100A14, S100A6, S1PR2, SACK1B, SAFB,
SAFB2, SALL1, SALL2, SALL4, SAMD4A, SAMD8, SAMHD1, SAMM50, SAP130, SAP18, SASH1, SATB2, SATL1, SBDS, SBF2, SBNO1, SC5D, SCAF11, SCAF4, SCAF8, SCAND1, SCAPER, SCCPDH, SCD5, SCN1B,
SCN2B, SCN3A, SCN5A, SCN8A, SCRN3, SCRT1, SCYL2, SDCBP, SDHAF3, SDHB, SDR39U1, SEC11A, SEC14L1, SEC24D, SEC61G, SEC62, SEC63, SECISBP2L, SELENOH, SEM1, SEMA3C, SEMA3D, SEMA3F, SEMA4F, SEMA6A,
SEMA6C, SENP2, SEPHS2, SERF2, SERPINA1, SERPINI1, SERTAD3, SETD2, SETDB1, SEZ6, SGIP1, SGPP1, SGPP2, SGTB, SH2B1, SH3BP2, SH3BP4, SH3GL2, SH3GL3, SH3GLB1, SH3GLB2, SH3RF3, SHANK1, SHANK2, SHD,
SHISA7, SHISA9, SHROOM3, SIK3, SIN3A, SIN3B, SIRT2, SIRT3, SKA1, SKA2, SKIC2, SKIL, SLA, SLBP, SLC11A1, SLC12A2, SLC12A4, SLC12A6, SLC16A2, SLC16A3, SLC16A7, SLC1A4, SLC1A6, SLC22A17, SLC22A23,
SLC23A2, SLC24A2, SLC24A3, SLC25A10, SLC25A24, SLC25A43, SLC25A44, SLC2A11, SLC2A4, SLC2A4RG, SLC30A9, SLC31A1, SLC32A1, SLC35A4, SLC35A5, SLC35B4, SLC35E3, SLC35F1, SLC35G2, SLC37A3, SLC38A2, SLC38A3, SLC38A5, SLC38A9, SLC41A1,
SLC43A2, SLC4A8, SLC6A1, SLC6A12, SLC6A15, SLC6A17, SLC6A7, SLC6A8, SLC75A1, SLC7A6, SLC7A7, SLC9A6, SLC9A7, SLFN11, SLIT1, SLIT3, SLITRK2, SLITRK4, SLITRK5, SLMAP, SLTM, SLU7, SMAD1, SMAD3, SMAD4,
SMAD5, SMAD6, SMAD9, SMARCA2, SMARCB1, SMC4, SMCHD1, SMG8, SMIM1, SMIM14, SMIM8, SMOC1, SMPD1, SMPD4, SNAP91, SNAPC5, SNCB, SNPH, SNRPB, SNRPC, SNRPN, SNTA1, SNURF, SNX16, SNX19,
SNX25, SNX27, SNX4, SNX5, SNX6, SOAT1, SOBP, SOCS1, SORBS2, SORT1, SOS1, SOS2, SOX11, SOX12, SOX13, SOX6, SP100, SPART, SPAST, SPATA13, SPATA20, SPATS2, SPCS1, SPCS3, SPDEF,
SPECC1, SPECC1L-ADORA2A, SPHK1, SPHKAP, SPIRE1, SPOCD1, SPOCK1, SPOCK2, SPOCK3, SPOP, SPOPL, SPPL3, SPRED1, SPRY3, SPTB, SPTBN4, SPTLC2, SRC, SRCIN1, SRFBP1, SRGAP2, SRGAP3, SRP14, SRP68, SRPK1,
SRRM4, SRSF10, SRSF2, SRSF6, SRSF8, SRSF9, SSTR1, SSX2IP, ST13, ST18, ST6GALNAC2, ST6GALNAC5, ST6GALNAC6-1, ST8SIA2, ST8SIA3, ST8SIA5, STAB1, STAG1, STAM, STAMBP, STARD13, STARD7, STAT4, STAT5B, STAT6,
STAU2, STEAP4, STING1, STK24, STK26, STK38, STK38L, STMN2, STON2, STRBP, STX1B, STX5, STXBP5, STXBP5L, SUCO, SUDS3, SUPV3L1, SUSD2, SUSD4, SUV39H1, SUZ12, SV2A, SV2B, SVEP1, SWAP70
